Organism: Homo sapiens
Source: Alliance of Genome Resources disease annotations
Evidence codes: IAGP association of genotype and phenotype; IEA electronic annotation

Associated genes (1):
- BEST1 (bestrophin 1): implicated, IAGP | implicated via orthology, IEA based on Best1 (Mmu)

Disease: bestrophinopathy
A macular degeneration that is characterized by central vision loss, an absent electrooculogram light rise and a reduced electroretinogram, has material basis in autosomal recessive inheritance of homozygous or compound heterozygous mutation in the BEST1 gene on chromosome 11q12.
Identifier: DOID:0050662
Synonyms: ARB; autosomal recessive bestrophinopathy
Parent terms: is a macular degeneration; is a retinal disease; is a Hereditary Eye Diseases
